Gene list: erythrocyte maturation
Species: Danio rerio
Database: FishEnrichr library Phenotype GeneRIF Predicted zscore
Set type: genes predicted for the term from their co-expression with genes already linked to it

Genes (70):
- six3b (SIX homeobox 3b)
- cdkn1ca (cyclin dependent kinase inhibitor 1Ca)
- zeb1b (zinc finger E-box binding homeobox 1b)
- fgfr2 (fibroblast growth factor receptor 2)
- notch1b (notch receptor 1b)
- rps19 (ribosomal protein S19)
- adgra2 (adhesion G protein-coupled receptor A2)
- rpl22 (ribosomal protein L22)
- dusp6 (dual specificity phosphatase 6)
- klf6a (KLF transcription factor 6a)
- zeb2a (zinc finger E-box binding homeobox 2a)
- ryk (receptor like tyrosine kinase)
- yap1 (Yes1 associated transcriptional regulator)
- prdm1a (PR domain containing 1a, with ZNF domain)
- rpl36 (ribosomal protein L36)
- gli2a (GLI family zinc finger 2a)
- ackr3b (atypical chemokine receptor 3b)
- and2 (actinodin2)
- dla (deltaA)
- fbln1 (fibulin 1)
- ewsr1a (EWS RNA binding protein 1a)
- rpl5a (ribosomal protein L5a)
- creb3l2 (cAMP responsive element binding protein 3 like 2)
- her8a (hairy-related 8a)
- il6st (interleukin 6 cytokine family signal transduce)
- pmm2 (phosphomannomutase 2)
- pitx3 (paired-like homeodomain 3)
- mdka (midkine a)
- tbx2b (T-box transcription factor 2b)
- smo (smoothened, frizzled class receptor)
- gpc4 (glypican 4)
- jam3b (junctional adhesion molecule 3b)
- akt2 (AKT serine/threonine kinase 2)
- net1 (neuroepithelial cell transforming 1)
- col4a6 (collagen, type IV, alpha 6)
- col4a5 (collagen type IV alpha 5 chain)
- itga8 (integrin subunit alpha 8)
- tbx2a (T-box transcription factor 2a)
- lfng (LFNG O-fucosylpeptide 3-beta-N-acetylglucosaminyltransferase)
- vsx1 (visual system homeobox 1 homolog, chx10-like)
- hoxb8a (homeobox B8a)
- col18a1a (collagen type XVIII alpha 1 chain a)
- fgf10a (fibroblast growth factor 10a)
- hmcn2 (hemicentin 2)
- cdh2 (cadherin 2, type 1, N-cadherin (neuronal))
- cdon (cell adhesion associated, oncogene regulated)
- foxo4 (forkhead box O4)
- hes1 (hes family bHLH transcription factor 1)
- boc (BOC cell adhesion associated, oncogene regulated)
- plod1a (procollagen-lysine, 2-oxoglutarate 5-dioxygenase 1a)
- and1 (actinodin1)
- six6b (SIX homeobox 6b)
- arf5 (ADP-ribosylation factor 5)
- pax9 (paired box 9)
- msna (moesin a)
- gbx2 (gastrulation brain homeobox 2)
- naca (nascent polypeptide associated complex subunit alpha)
- cemip2 (cell migration inducing hyaluronidase 2)
- adgrg6 (adhesion G protein-coupled receptor G6)
- sox5 (SRY-box transcription factor 5)
- smad1 (SMAD family member 1)
- hoxd4a (homeobox D4a)
- tfap2a (transcription factor AP-2 alpha)
- tmsb4x (thymosin beta 4 X-linked)
- pax6b (paired box 6b)
- mmp11a (matrix metallopeptidase 11a)
- prdm5 (PR domain containing 5)
- fzd2 (frizzled class receptor 2)
- rpl22l1 (ribosomal protein L22-like 1)
- ascl1a (achaete-scute family bHLH transcription factor 1a)
